GLI-SUFU complex
Bos taurus, Gene Ontology annotations

A protein repressing GLI's transcription factor activity when SMO signaling is inactive. Upon ligand binding to the upstream receptor PTC (Patched) GLI dissociates from SUFU and activates transcription of hedgehog-target genes. In mammals it consists of SUFU and one of the GLI family proteins.

Identifier: GO:1990788
Parent terms: is a protein-containing complex; part of cytosol
Aspect: cellular component
Evidence codes: IEA electronic annotation

Genes annotated directly (2):
- SUFU (SUFU negative regulator of hedgehog signaling): part of, IEA
- GLI3 (GLI family zinc finger 3): part of, IEA
